ZFY (zinc finger protein Y-linked)
Homo sapiens, ChEA3 tissue library, muscle

Content: genes co-expressed with the factor in samples of this tissue

Co-expressed genes (300):
USP9Y, DDX3Y, TXLNGY, UTY, KDM5D, PRKY, RP11-576C2.1, EIF1AY, RPS4Y1, RP11-113D6.10, DHX29, CASP8AP2, ZRANB1, RP11-206L10.8, PARG, SLC25A51, DPPA2P1, CDY4P, PARGP1, KIF27, NYAP2, SUGT1, NOL10, ZNF883, CCPG1,
RP11-295P9.13, AL135791.1, SYNJ2BP-COX16, NLGN4Y, NRIP1, HAPSTR1, ZNF337, HSFY2, TAS2R12P, KCNJ13, AL356053.1, MRPS6P2, ZNF518A, MNAT1, OR2C3, TANGO6, RRN3P2, KIZ, TSTD3P, PGGT1B, CCDC192, UCHL3, WDR89, GPR79P, IQCH,
WDR70, CCDC7, ANOS2P, SRP54-AS1, MTERF1, AC092835.2, PPFIA1, FTCDNL1, SHQ1, STX17, GJA9, PPP1R2, CTD-2547E10.6, RP11-98J23.2, PRPF18, RP4-777O23.3, RP13-33H18.1, MOSMO, PTCHD3P1, APIP, RP11-885B4.2, ZNF839P1, MISFA, ZBTB32, SHROOM2P1,
AC010547.9, SUGT1P3, DNAJB13, ERCC4, ZP3RP, UBXN8, C3orf38, NKAPP1, AC005779.2, RP11-1277A3.2, TEX12, NFATC3, RP11-84A14.6, ADAM20P1, AC093642.5, SEPTIN7P6, HEATR4, PDXDC2P, UBE2Q2P1, BP-2189O9.2, RP11-23J9.7, SCAMP1, AC007272.3, BMS1, TMF1,
RP11-815J4.6, RP11-145E5.5, RP11-50E11.2, ALG10, LINC00674, YTHDF3, RP11-27I1.4, GHRL, RPS21P4, ZNF23, IFT38, METTL25, GOLGA8M, CTD-2313N18.7, SPINK7, PA2G4P4, ENPP7P4, TMEM62, BMS1P2, TAOK1, OR5BK1P, SPTLC1P1, RSU1P3, DUSP19, PTP4A1P6,
RPL23AP51, ZBTB35, DEFB109B, RP11-43F13.1, RP11-403I13.4, ZNF550, RP11-55J15.2, PRIM2, RP11-686G8.1, ZNF564, CCDC196, OR8T1P, PPP2R2D, RP11-1223D19.1, RCL1, PLGLB2, AC007389.1, RP11-346J10.2, HCFC2, NUPR2, CD99P1, SMIM2, OR5BT1P, CTC-250P20.2, OR2A1,
RNY4P13, RP11-256K9.1, AC243587.1, HMGN2P5, SIGLEC6, ELOA, HMGN2P27, SERGEF, CTC-295J13.3, LINC00431, AC108938.5, PGBD4P3, UBE2Q2P6, KRT18P12, ATE1OSP, RP11-262H14.11, SIGLEC22P, ACMSD, RP11-343C2.9, RP11-433C9.3, RP4-614O4.11, ZNF322, RP11-131M6.1, AC007283.4, TM4SF19,
RP11-382B18.5, CTC-479C5.6, SAA2-SAA4, BP-2171C21.2, HMGN2P35, LDHAL6B, AC004381.8, AP005242.1, RP5-937E21.8, RP11-508N22.9, TCL1B, ANKRD62P1, USP3, MIPEPP3, MRPL35P3, RP11-402G3.5, RP11-440I14.4, BLTP3B, RP11-1223D19.2, XX-FW81066F1.2, PDXDC1, AC000095.12, CSNK1A1, SNX18P2, MT1X,
ACKR5, PKD1L3, RP11-192N10.2, UOX, CTD-2285G11.1, C11orf97, GIMD1, CYP4A26P, ZNF573, DEFB109D, H3P4, RP11-697N18.3, PSPC1P1, TMEM247, REG3A, GS1-600G8.4, FAM25BP, FBXO25, RP11-741G21.1, ANTXRLP1, HMGN2P20, RP11-294C11.9, RP11-98L12.2, CEACAM20, RP11-123K3.4,
PRSS51, RP11-466P24.5, IFITM4P, RP11-343C2.7, GLUD1P6, LMO7DN, DPPA2P4, PFN1P3, SMURF2P1, RP11-73B2.6, PPP1R2P1, RP11-586K12.13, MS4A15, IGHE, C3orf85, AC025263.3, RNASE2, PPP1R2P2, RP11-6B6.3, ACOT6, LINC03124, ZNF969P, PDZK1P1, LMAN1L, CEP164P1,
NME2P1, SMIM8, ARSLP1, RP11-848G14.2, TRIM26BP, RP11-495P10.10, RNASE7, RP11-213G2.1, RP11-15B24.3, CHST4, AGAP13P, PARP4P3, ULK4P2, OR5H5P, CCL27, CPLX3, GJB4, SIGLEC16, RP3-511B24.5, CYP4F2, RAB40AL, ZC3H10, CSPG4P3Y, ZNF267, ATXN3L,
RNF186, CSPG4P11, RP11-474N8.9, ZNF569, ZBED1, GRIFIN, DEFB131A, RP11-322N21.2, ENPP7P3, AC003958.1, KRT41P, DEFB109A, MUC22, SMIM26, DCUN1D1, AC144568.4, UBE2Q2P16, FAM25A, AP002884.2, UHRF2P1, HCG27, CSPG4P4Y, TDH, RP11-553K23.2, AC009120.3
